# Hyperparathyroidism 1

Organism: Homo sapiens
Source: Rat Genome Database disease ontology annotations
Evidence codes: EXP inferred from experiment; IAGP association of genotype and phenotype

Genes annotated directly (2):
- MEN1 (menin 1): EXP from CTD; IAGP from ClinVar PMID:15254225
- CDC73 (cell division cycle 73): EXP from CTD; IAGP from ClinVar; IAGP from OMIM; 5 more

Identifier: DOID:9006675
Synonyms: familial parathyroid adenoma; HRPT1
Parent terms: is a Familial Isolated Hyperparathyroidism
